# CAAX-box protein processing

Organism: Gallus gallus
Source: Gene Ontology annotations
Aspect: biological process
Evidence codes: IBA biological aspect of ancestor; IEA electronic annotation

The second process in a series of specific posttranslational modifications to the CAAX box region of CAAX box proteins, in which the last three amino acids of the protein (AAX) are removed by proteolysis.

Genes annotated directly (1):
- ZMPSTE24 (zinc metallopeptidase STE24): involved in, IEA; IBA

Identifier: GO:0071586
Parent terms: is a protein processing; part of CAAX-box protein maturation
